Abnormal joint morphology
Homo sapiens, Human Phenotype Ontology gene annotations

An abnormal structure or form of the joints, i.e., one or more of the articulations where two bones join.

Identifier: HP:0001367
Synonyms: Abnormal shape of joints; Abnormality of the joints; Anomaly of the joints
Parent terms: is a Abnormal skeletal morphology
Child terms with annotated genes: Chondrocalcinosis (22); Pterygium (52); Arthritis (260); Joint dislocation (405); Joint swelling (53); Enlarged joints (14); Arthropathy (78); Progressive joint destruction (1); Joint hemorrhage (18); Abnormal synovial membrane morphology (20); Abnormality of upper limb joint (596); Periarticular soft-tissue mass (1); Abnormal synovial bursa morphology (4); Joint subluxation (32); Osteochondrosis (11); Synostosis of joints (206); Abnormality of lower limb joint (803); Abnormal sacroiliac joint morphology (8)
Further genes annotated only to more specific terms: 1312

Genes with this phenotype in their diseases (12):
- COL11A2 (collagen type XI alpha 2 chain): Autosomal recessive otospondylomegaepiphyseal dysplasia (ORPHA:1427, very frequent)
- GHR (growth hormone receptor): Laron syndrome (OMIM:262500)
- DNAJC21 (DnaJ heat shock protein family (Hsp40) member C21): Shwachman-Diamond syndrome (ORPHA:811, occasional)
- TCTN3 (tectonic family member 3): Orofaciodigital syndrome type 4 (ORPHA:2753, very frequent)
- PIGA (phosphatidylinositol glycan anchor biosynthesis class A): multiple congenital anomalies-hypotonia-seizures syndrome 2 (OMIM:300868, 3/3)
- EMG1 (EMG1 N1-specific pseudouridine methyltransferase): Bowen-Conradi syndrome (OMIM:211180)
- IDH1 (isocitrate dehydrogenase (NADP(+)) 1): Metaphyseal chondromatosis with D-2-hydroxyglutaric aciduria (ORPHA:99646, frequent)
- PTPN11 (protein tyrosine phosphatase non-receptor type 11): metachondromatosis (OMIM:156250)
- SBDS (SBDS ribosome maturation factor): Shwachman-Diamond syndrome (ORPHA:811, occasional)
- NLRP3 (NLR family pyrin domain containing 3): CINCA syndrome (ORPHA:1451, frequent)
- COL2A1 (collagen type II alpha 1 chain): Kniest dysplasia (ORPHA:485, very frequent)
- EFL1 (elongation factor like GTPase 1): Shwachman-Diamond syndrome (ORPHA:811, occasional)
